GO term: xenobiotic transport
Species: Arabidopsis thaliana
Database: Gene Ontology annotations
Description: The directed movement of a xenobiotic into, out of or within a cell, or between cells, by means of some agent such as a transporter or pore. A xenobiotic is a compound foreign to the organism exposed to it. It may be synthesized by another organism (like ampicilin) or it can be a synthetic chemical.
Identifier: GO:0042908
Parent terms: is a transport
Child terms with annotated genes: xenobiotic export from cell (50)
Aspect: biological process
Evidence codes: IDA direct assay; IEA electronic annotation; IMP mutant phenotype

Genes annotated directly (2):
- ABCG39 (pleiotropic drug resistance 11): acts upstream of or within, IMP PMID:22026747
- AT1G71140 (MATE efflux family protein): acts upstream of or within, IDA PMID:29158478

Genes annotated directly: involved in, IEA (24):
ABCB4, ABCC1, ABCC10, ABCC11, ABCC12, ABCC13, ABCC14, ABCC15, ABCC2, ABCC3, ABCC4, ABCC5, ABCC6, ABCC7, ABCC8, ABCC9, AT1G51340, AT2G04066, AT2G21340, AT2G38330, AT4G38380, EDS5, FRD3, G3Pp5

Further genes annotated to more specific terms (49):
- AT1G33080 (MATE efflux family protein)
- AT2G34360 (MATE efflux family protein)
- AT1G61890 (MATE efflux family protein)
- AT1G33100 (MATE efflux family protein)
- AT4G21903 (MATE efflux family protein)
- AT1G15170 (MATE efflux family protein)
- AT3G26590 (MATE efflux family protein)
- AT1G64820 (MATE efflux family protein)
- ADS1
- AT4G23030 (MATE efflux family protein)
- AT2G04070 (MATE efflux family protein)
- AT1G23300 (MATE efflux family protein)
- AT3G03620 (MATE efflux family protein)
- AT1G15160 (MATE efflux family protein)
- AT4G21910 (MATE efflux family protein)
- AT4G22790 (MATE efflux family protein)
- AT5G52050 (MATE efflux family protein)
- AT5G19700 (MATE efflux family protein)
- AT5G17700 (MATE efflux family protein)
- ZF14 (MATE efflux family protein)
- AT1G33110 (MATE efflux family protein)
- AT1G66780 (MATE efflux family protein)
- AT5G49130 (MATE efflux family protein)
- ALF5 (MATE efflux family protein)
- AT3G21690 (MATE efflux family protein)
- AT5G65380 (MATE efflux family protein)
- AT1G66760 (MATE efflux family protein)
- AT1G71870 (MATE efflux family protein)
- AT2G04080 (MATE efflux family protein)
- AT1G33090 (MATE efflux family protein)
- AT2G04050 (MATE efflux family protein)
- AT5G52450 (MATE efflux family protein)
- AT2G38510 (MATE efflux family protein)
- AT2G04090 (MATE efflux family protein)
- AT1G15180 (MATE efflux family protein)
- AT1G15150 (MATE efflux family protein)
- RSH2
- TT12 (MATE efflux family protein)
- AT1G73700 (MATE efflux family protein)
- AT3G23550 (MATE efflux family protein)
- AT5G10420 (MATE efflux family protein)
- AT5G38030 (MATE efflux family protein)
- AT4G00350 (MATE efflux family protein)
- AT1G11670 (MATE efflux family protein)
- DTX1 (MATE efflux family protein)
- AT1G47530 (MATE efflux family protein)
- AT2G04100 (MATE efflux family protein)
- DTX35 (detoxifying efflux carrier 35)
- AT5G44050 (MATE efflux family protein)
